protein refolding
Pseudomonas aeruginosa PAO1, Gene Ontology annotations

The process carried out by a cell that restores the biological activity of an unfolded or misfolded protein, using helper proteins such as chaperones.

Identifier: GO:0042026
Parent terms: is a protein folding
Aspect: biological process
Evidence codes: IBA biological aspect of ancestor; IEA electronic annotation

Genes annotated directly (3):
- slyD (peptidyl-prolyl cis-trans isomerase SlyD): involved in, IBA; IEA
- clpB (chaperone protein ClpB): involved in, IEA
- groEL (molecular chaperone GroEL): involved in, IEA

Genes annotated directly: involved in, IBA (5):
- dnaJ (molecular chaperone DnaJ)
- hslO
- PA4558 (FkbP-type peptidyl-prolyl cis-trans isomerase)
- hscA (chaperone protein HscA)
- dnaK (molecular chaperone DnaK)
